Organism: Homo sapiens
Source: Harmonizome dataset GeneSigDB Published Gene Signatures
Set type: PubMedID
Association: gene-PubMedID associations by PubMedID of publication reporting gene signature
Measurement: association by data aggregation

Genes (84):
AATF, ACKR1, AGT, AKR1C2, AKR1C3, ANXA2P1, AQP1, ATF3, ATF4, BTG2, CCL15, CCL4L2, CCN1, CCND1, CCT5, CD14, CD163, CD63, CDH19, CHUK, CLDN5, CSK, CYCS, DUSP1, DYNC2LI1,
EGR1, EGR2, EGR3, EIF2B2, EIF5, ENG, FOS, FOSB, GBE1, GPR107, GPX3, HAX1, HLCS, HLTF, HMGN2, HSD17B8, HSF1, HYAL1, IER2, IER3, IFITM2, IFITM3, IGFBP4, JUN, JUNB,
JUND, KDELR1, LDHA, MCL1, NISCH, NR4A1, NR4A2, P2RY2, PCBP1, PGAP2, PLIN2, PLP1, PLP2, PSMB6, PSMC4, PTP4A2, RAMP3, RNF44, SAT1, SHBG, SIK1, SLC35E2B, SLC35G6, SORL1, ST20,
TEAD4, TFAP2A, TLX1, TNFRSF1A, VWF, WEE1, YARS1, YBX1, ZFP36

Gene list: 15892885-tableS1b
Study: PMID:15892885
Link: http://genesigdb.org/genesigdb/signaturedetail.jsp?signatureId=15892885-tableS1b
